GO term: positive regulation of osteoclast development
Species: Sus scrofa
Database: Gene Ontology annotations
Description: Any process that activates or increases the frequency, rate or extent of osteoclast development.
Identifier: GO:2001206
Synonyms: positive regulation of osteoclast cell development
Parent terms: is a positive regulation of osteoclast differentiation; is a regulation of osteoclast development
Regulates: positively regulates osteoclast development
Aspect: biological process
Evidence codes: IEA electronic annotation

Genes annotated directly (1):
- TYROBP (transmembrane immune signaling adaptor TYROBP): involved in, IEA
